W02B12.12
Caenorhabditis elegans, WormEnrichr library GO Biological Process 2018

Set type: genes annotated to a Gene Ontology biological process

Genes (15):
C27D6.11, cdk-11.1, cdk-11.2, egl-4, F26D11.1, flr-4, gakh-1, ire-1, mek-1, mek-2, pat-4, rsks-1, shpk-1, wnk-1, Y38H8A.4
